# linc1509

Organism: Mus musculus
Source: miEAA, NPInter mature

microRNAs (9):
mmu-miR-292a-5p, mmu-miR-140-5p, mmu-miR-874-3p, mmu-miR-299a-5p, mmu-miR-381-3p, mmu-miR-293-5p, mmu-miR-876-5p, mmu-miR-539-3p, mmu-miR-290a-5p
